Set: Cytosolic protein folding 2
Species: Homo sapiens
Database: Harmonizome dataset CM4AI U2OS Cell Map Protein Localization Assemblies
Set type: biological term
Association: protein-biological term associations from integrated AP-MS interactions and IF imaging
Measurement: association by data aggregation

Genes (17):
- CCT2 (chaperonin containing TCP1 subunit 2)
- CCT3 (chaperonin containing TCP1 subunit 3)
- CCT4 (chaperonin containing TCP1 subunit 4)
- CCT7 (chaperonin containing TCP1 subunit 7)
- CCT8 (chaperonin containing TCP1 subunit 8)
- KLHDC8B (kelch domain containing 8B)
- NLRP2 (NLR family pyrin domain containing 2)
- PDCD5 (programmed cell death 5)
- PDCL (phosducin like)
- PDCL3 (phosducin like 3)
- PFDN1 (prefoldin subunit 1)
- PFDN5 (prefoldin subunit 5)
- RC3H2 (ring finger and CCCH-type domains 2)
- SHB (SH2 domain containing adaptor protein B)
- TUBG2 (tubulin gamma 2)
- VBP1 (VHL binding protein 1)
- WDTC1 (WD and tetratricopeptide repeats 1)
